Compound: 4-Aminodiphenylamine
Species: Homo sapiens
Database: DSigDB
Evidence: PubChem bioassay activity

Targets (17):
- AR (androgen receptor): Ratio Potency (uM) 45.3707 uM; Ratio Potency (uM) 47.1227 uM; Potency 48.9662 uM; Potency 48.9902 uM
- BAZ2B (bromodomain adjacent to zinc finger domain 2B): Potency 35.4813 uM
- CYP1A2 (cytochrome P450 family 1 subfamily A member 2)
- CYP2C19 (cytochrome P450 family 2 subfamily C member 19)
- CYP2C9 (cytochrome P450 family 2 subfamily C member 9)
- DRD2 (dopamine receptor D2)
- EHMT2 (euchromatic histone lysine methyltransferase 2): Potency 4.4668 uM
- MAPT (microtubule associated protein tau): Potency 15.8489 uM
- MMP14 (matrix metallopeptidase 14)
- NCOA1 (nuclear receptor coactivator 1)
- NFE2L2 (NFE2 like bZIP transcription factor 2): Ratio Potency (uM) 20.4766 uM; Potency 30.6379 uM
- NR1I2 (nuclear receptor subfamily 1 group I member 2): Potency 28.1838 uM
- PADI4 (peptidyl arginine deiminase 4)
- PLA2G3 (phospholipase A2 group III)
- PPARG (peroxisome proliferator activated receptor gamma)
- PREPL (prolyl endopeptidase like)
- SMAD3 (SMAD family member 3): Potency 14.1254 uM
